Organism: Macaca mulatta
Source: Gene Ontology annotations
Aspect: biological process
Evidence codes: IBA biological aspect of ancestor; IEA electronic annotation

Genes annotated directly (7):
- KLHL41 (kelch like family member 41): involved in, IEA
- LEMD2 (LEM domain nuclear envelope protein 2): involved in, IEA
- MYF5 (myogenic factor 5): involved in, IBA
- MYF6 (myogenic factor 6): involved in, IBA
- MYLK2 (myosin light chain kinase 2): involved in, IEA
- MYOD1 (myogenic differentiation 1): involved in, IBA; IEA
- MYOG (myogenin): involved in, IBA

Further genes annotated to more specific terms (4):
- MEGF10 (multiple EGF like domains 10)
- MSTN (myostatin)
- PAX7 (paired box 7)
- SIX4 (SIX homeobox 4)

GO term: skeletal muscle cell differentiation
The process in which a relatively unspecialized cell acquires specialized features of a skeletal muscle cell, a somatic cell located in skeletal muscle.
Identifier: GO:0035914
Parent terms: is a cell differentiation; part of skeletal muscle tissue development
Child terms with annotated genes: skeletal muscle satellite cell differentiation (4); skeletal muscle fiber differentiation (1)
